Compound: NMDI14
Species: Homo sapiens
Database: Probes & Drugs

Targets (5):
- GAA (alpha glucosidase): biochemical pActivity 4.4
- KDM4E (lysine demethylase 4E): biochemical pActivity 4.7
- KMT2A (lysine methyltransferase 2A): biochemical pActivity 4.9
- MAPT (microtubule associated protein tau): biochemical pActivity 4.68
- MEN1 (menin 1): biochemical pActivity 4.9
